Organism: Schizosaccharomyces pombe
Source: PomBase single-locus phenotype annotations

Genes whose perturbation gives this phenotype (2):
- byr2 (MAP kinase kinase kinase Byr2): byr2-d4 (partial_amino_acid_deletion, Ectopic, microscopy) PMID:38913087; byr2-d8 (partial_amino_acid_deletion, Ectopic, microscopy) PMID:38913087; byr2-NT (partial_amino_acid_deletion, Ectopic, microscopy) PMID:38913087; 3 more
- byr1 (MAP kinase kinase Byr1): byr1-S22A (amino_acid_mutation, Not assayed or wild type, microscopy) PMID:33823663

Phenotype: decreased mating efficiency during nitrogen starvation
A biological process phenotype in which the observed mating efficiency, as determined by counting zygotes, asci, and sometimes spores, is lower than normal after nitrogen removal.
Identifier: FYPO:0007962
Parent terms: is a decreased mating efficiency
